Organism: Rattus norvegicus
Source: Gene Ontology annotations
Aspect: biological process
Evidence codes: IEA electronic annotation; ISO sequence orthology

Genes annotated directly (5):
- Chchd2 (coiled-coil-helix-coiled-coil-helix domain containing 2): acts upstream of, ISO
- Ccnb1 (cyclin B1): involved in, IEA; ISO
- Chchd2l2 (coiled-coil-helix-coiled-coil-helix domain containing protein 2-like 2): acts upstream of, ISO
- Cdk1 (cyclin-dependent kinase 1): involved in, IEA; ISO
- Chchd2l3 (coiled-coil-helix-coiled-coil-helix domain containing protein 2-like 3): acts upstream of, ISO

GO term: positive regulation of mitochondrial ATP synthesis coupled electron transport
Any process that activates or increases the frequency, rate or extent of mitochondrial ATP synthesis coupled electron transport.
Identifier: GO:1905448
Synonyms: up regulation of mitochondrial ATP synthesis coupled electron transport; up-regulation of mitochondrial ATP synthesis coupled electron transport; upregulation of mitochondrial ATP synthesis coupled electron transport
Parent terms: is a positive regulation of metabolic process; is a regulation of mitochondrial ATP synthesis coupled electron transport
Regulates: positively regulates mitochondrial ATP synthesis coupled electron transport
